# activation of GTPase activity

Organism: Sus scrofa
Source: Gene Ontology annotations
Aspect: biological process
Evidence codes: IDA direct assay

Any process that initiates the activity of an inactive GTPase through the replacement of GDP by GTP.

Genes annotated directly (1):
- RALGAPA1 (Ral GTPase activating protein catalytic subunit alpha 1): involved in, IDA PMID:19520869

Identifier: GO:0090630
Parent terms: is a positive regulation of GTPase activity
